MIR214 (Homo sapiens): relations recorded in curated interaction databases

MIR214 interacts with AIMP1 (BioGRID) [PMID 28431233]; AIMP2 (BioGRID) [PMID 28431233]; AQR (BioGRID) [PMID 28431233]; ATF1 (BioGRID) [PMID 28431233]; ATXN2L (BioGRID) [PMID 28431233]; C1QBP (BioGRID) [PMID 28431233]; CDC5L (BioGRID) [PMID 28431233]; CELF1 (BioGRID) [PMID 28431233]; CPSF1 (BioGRID) [PMID 28431233]; DARS1 (BioGRID) [PMID 28431233]; DDX1 (BioGRID) [PMID 28431233]; DDX21 (BioGRID) [PMID 28431233]; DDX23 (BioGRID) [PMID 28431233]; DDX3X (BioGRID) [PMID 28431233]; DDX49 (BioGRID) [PMID 28431233]; DHX36 (BioGRID) [PMID 28431233]; DHX37 (BioGRID) [PMID 28431233]; EDC4 (BioGRID) [PMID 28431233]; EIF2AK2 (BioGRID) [PMID 28431233]; EPRS1 (BioGRID) [PMID 28431233]; ERAL1 (BioGRID) [PMID 28431233]; FAM98A (BioGRID) [PMID 28431233]; FUS (BioGRID) [PMID 28431233]; G3BP2 (BioGRID) [PMID 28431233]; HNRNPA0 (BioGRID) [PMID 28431233].
MIR214 interacts with HNRNPA1 (BioGRID) [PMID 28431233]; HNRNPA2B1 (BioGRID) [PMID 28431233]; HNRNPA3 (BioGRID) [PMID 28431233]; HNRNPF (BioGRID) [PMID 28431233]; HNRNPH1 (BioGRID) [PMID 28431233]; HNRNPH2 (BioGRID) [PMID 28431233]; HNRNPH3 (BioGRID) [PMID 28431233]; HNRNPK (BioGRID) [PMID 28431233]; HNRNPL (BioGRID) [PMID 28431233]; HNRNPM (BioGRID) [PMID 28431233]; HNRNPR (BioGRID) [PMID 28431233]; IARS1 (BioGRID) [PMID 28431233]; IGF2BP1 (BioGRID) [PMID 28431233]; IGF2BP2 (BioGRID) [PMID 28431233]; IGF2BP3 (BioGRID) [PMID 28431233]; KARS1 (BioGRID) [PMID 28431233]; KNOP1 (BioGRID) [PMID 28431233]; LARP7 (BioGRID) [PMID 28431233]; LARS1 (BioGRID) [PMID 28431233]; LIN28A (BioGRID) [PMID 28431233]; LRPPRC (BioGRID) [PMID 28431233]; MARS1 (BioGRID) [PMID 28431233]; MATR3 (BioGRID) [PMID 28431233]; MSI2 (BioGRID) [PMID 28431233]; NOL6 (BioGRID) [PMID 28431233].
MIR214 interacts with NONO (BioGRID) [PMID 28431233]; NUDT21 (BioGRID) [PMID 28431233]; NUFIP2 (BioGRID) [PMID 28431233]; PDCD11 (BioGRID) [PMID 28431233]; PGAM5 (BioGRID) [PMID 28431233]; PLOD1 (BioGRID) [PMID 28431233]; PTBP1 (BioGRID) [PMID 28431233]; PTCD3 (BioGRID) [PMID 28431233]; PUF60 (BioGRID) [PMID 28431233]; PUM1 (BioGRID) [PMID 28431233]; PUM2 (BioGRID) [PMID 28431233]; QARS1 (BioGRID) [PMID 28431233]; RARS1 (BioGRID) [PMID 28431233]; RBFOX2 (BioGRID) [PMID 28431233]; RBM10 (BioGRID) [PMID 28431233]; RBM14 (BioGRID) [PMID 28431233]; RBM14-RBM4 (BioGRID) [PMID 28431233]; RBM4 (BioGRID) [PMID 28431233]; RBM4B (BioGRID) [PMID 28431233]; RTCA (BioGRID) [PMID 28431233]; RTCB (BioGRID) [PMID 28431233]; SF3A1 (BioGRID) [PMID 28431233]; SF3A3 (BioGRID) [PMID 28431233]; SF3B1 (BioGRID) [PMID 28431233]; SF3B2 (BioGRID) [PMID 28431233].
MIR214 interacts with SF3B3 (BioGRID) [PMID 28431233]; SFPQ (BioGRID) [PMID 28431233]; SPOUT1 (BioGRID) [PMID 28431233]; STRBP (BioGRID) [PMID 28431233]; SUGP2 (BioGRID) [PMID 28431233]; SYMPK (BioGRID) [PMID 28431233]; SYNCRIP (BioGRID) [PMID 28431233]; TAF15 (BioGRID) [PMID 28431233]; TRA2A (BioGRID) [PMID 28431233]; TRA2B (BioGRID) [PMID 28431233]; U2SURP (BioGRID) [PMID 28431233]; UPF1 (BioGRID) [PMID 28431233]; UTP20 (BioGRID) [PMID 28431233]; YBX1 (BioGRID) [PMID 28431233]; YBX2 (BioGRID) [PMID 28431233]; YBX3 (BioGRID) [PMID 28431233]; ZC3H11A (BioGRID) [PMID 28431233]; ZFR (BioGRID) [PMID 28431233]; ZNF346 (BioGRID) [PMID 28431233].